Organism: Homo sapiens
Source: Harmonizome dataset PFOCR Pathway Figure Associations 2023
Set type: pathway

Genes (8):
- BMPR1A (bone morphogenetic protein receptor type 1A)
- BMPR1B (bone morphogenetic protein receptor type 1B)
- LEF1 (lymphoid enhancer binding factor 1)
- MET (MET proto-oncogene, receptor tyrosine kinase)
- SMAD2 (SMAD family member 2)
- SMAD3 (SMAD family member 3)
- SMAD4 (SMAD family member 4)
- SMAD5 (SMAD family member 5)

Gene list: PMC2265304__F1
Idiopathic Pulmonary Fibrosis: Aberrant Recapitulation of Developmental Programs? (Pathway Figure Optical Character Recognition, )
Study: PMC2265304
Link: https://pfocr.wikipathways.org/figures/PMC2265304__F1.html
